Organism: Caenorhabditis elegans
Source: Alliance of Genome Resources disease annotations
Evidence codes: IEA electronic annotation

Associated genes (17):
- glt-3 (Putative sodium-dependent excitatory amino acid transporter glt-3): implicated via orthology, IEA based on Slc1a2 (Rno)
- npr-28 (G-protein coupled receptors family 1 profile domain-containing protein): implicated via orthology, IEA based on OPRD1 (Hsa), OPRM1 (Hsa); IEA based on OPRK1 (Hsa) | marker via orthology, IEA based on OPRK1 (Hsa)
- glt-7 (Amino acid transporter): implicated via orthology, IEA based on Slc1a2 (Rno)
- npr-24 (G-protein coupled receptors family 1 profile domain-containing protein): implicated via orthology, IEA based on OPRD1 (Hsa), OPRM1 (Hsa); IEA based on OPRK1 (Hsa) | marker via orthology, IEA based on OPRK1 (Hsa)
- aat-9 (Amino acid transporter): marker via orthology, IEA based on Slc7a11 (Rno)
- ncam-1 (NCAM (neural cell adhesion molecule) homolog): implicated via orthology, IEA based on Ncam1 (Rno)
- rgs-10 (Regulator of G-protein signaling rgs-10): marker via orthology, IEA based on Rgs2 (Rno), Rgs4 (Rno)
- glt-6 (Putative sodium-dependent excitatory amino acid transporter glt-6): implicated via orthology, IEA based on Slc1a2 (Rno)
- npr-9 (Galanin-like G-protein coupled receptor npr-9): implicated via orthology, IEA based on GALR1 (Hsa)
- glt-1 (Excitatory amino acid transporter): implicated via orthology, IEA based on Slc1a2 (Rno)
- nmr-1 (LITAF domain-containing protein): marker via orthology, IEA based on GRIN1 (Hsa)
- nmr-2 (Ionotropic glutamate receptor C-terminal domain-containing protein;PBPe domain-containing protein): marker via orthology, IEA based on GRIN2A (Hsa), GRIN2B (Hsa)
- glt-5 (Amino acid transporter): implicated via orthology, IEA based on Slc1a2 (Rno)
- rgs-11 (Regulator of G-protein signaling rgs-11): marker via orthology, IEA based on Rgs2 (Rno), Rgs4 (Rno)
- aat-4 (Amino acid transporter): marker via orthology, IEA based on Slc7a11 (Rno)
- rgs-7 (C2 domain-containing protein;RGS domain-containing protein;Regulator of G-protein signaling rgs-7): marker via orthology, IEA based on Rgs2 (Rno), Rgs4 (Rno)
- npr-32 (G-protein coupled receptors family 1 profile domain-containing protein): implicated via orthology, IEA based on OPRK1 (Hsa) | marker via orthology, IEA based on OPRK1 (Hsa)

Disease: opioid abuse
A substance abuse that involves the recurring use of opioid drugs despite negative consequences.
Identifier: DOID:11206
Synonyms: opioid use disorder; OUD
Parent terms: is a substance abuse
